Gene set: Monosomy
Species: Homo sapiens
Database: Enrichr library DisGeNET
Set type: genes associated with a disease
Resource: https://www.disgenet.org

Genes (145):
TERT, SLC25A15, PAX2, DERL3, SYVN1, SLC12A9, CD68, DERL1, CSF2RA, CHL1, VDR, GNAQ, ESR1, CD163, IGH, BAP1, CDKN2A, NF2, LBR, PIK3CA, GATA2, TP53, HSPB3, ABCB1, WHCR,
SAMD9, BCL6, HSPB2, THY1, EGF, ANXA7, IKZF1, MIR92B, CEBPA, LAMC2, XPO5, ZBTB7A, ELAVL2, MECP2, CNTN6, ITGAM, CD19, MYH11, SAMD9L, SOD1, BCR, CD34, TOP2A, B2M, EPO,
EIF1AX, NXT1, FLT3, OCM, CREBRF, HTC2, AQP1, RUNX1, ABL1, GUSB, FANCB, TARBP2, PERP, IL3RA, CDKN2B, MECOM, EVPL, RASA4, SETBP1, YWHAE, RB1, CDKN1A, PGR, CCND1, PTEN,
VIM, CBFB, CNKSR3, IL2, PTPN11, MRPL28, NCAM1, TFAP2A, JPT1, SF3B1, GNA11, SHH, MTTP, FOXC1, TBC1D9, PDGFRB, SHOX, STAT1, PAFAH1B1, CDC42EP3, ESD, PIK3CG, CBL, PSPH, GOLPH3,
NPM1, IL10, CCR7, IGF1R, IL1A, DGCR, EGFR, CD33, HSPB1, TSC1, EGR1, FRA7G, STAT3, NTRK1, LIN28B, PDGFRA, RARS1, RBM45, IL1B, MPO, DDX17, S100B, KIT, CD22, COL5A1,
TNFRSF4, SLC6A4, TBX1, TET2, FGF3, HLA-DOA, NF1, STAT5B, SUB1, DCC, BRD2, MYC, HCCS, CSF3R, CTNNB1, PCDH10, ASXL1, CSF3, STAT5A, PML
